Zfp60 (zinc finger protein 60)
Mus musculus, DoRothEA, low-confidence levels D and E

Confidence scale: A (highest, curated) to E (lowest, predicted from motifs or co-expression)

Confidence E, positive mode of regulation (188):
0610030E20Rik, 4930503L19Rik, Aasdh, Adnp, Akap11, Alg10, Ap5m1, Aste1, Atf7ip, Atg4c, Atm, Atosa, Bbs10, Bhlhb9, Bicral, Bkgd, Btrc, C2cd5, Casp8ap2, Cbr4, Cd47, Cdc40, Cdk13, Cep97, Cept1,
Cggbp1, Cmtr2, Cpox, Creb1, Csrnp1, Dcaf17, Dclre1c, Dffb, Edrf1, Eed, Efcab7, Elmod2, Epg5, Ercc6, Eri2, Etfbkmt, Exoc1, Fam149b, Fancl, Fastkd3, Fbxo22, Fignl1, Fpgt, Fut10, Gabpa,
Gin1, Gopc, Gtf2a1, Haus3, Hfe, Hif1an, Hycc2, Ice2, Ift80, Ints2, Jrk, Jrkl, Kbtbd6, Kbtbd7, Klhdc10, Klhl12, Klhl28, Klhl9, Krcc1, Krit1, Med23, Mitd1, Mlh3, Mtnap1, Mtrf1,
Ncoa2, Nfxl1, Nme6, Nsun3, Orc4, Osgepl1, Pank2, Phf6, Pigm, Pign, Pigv, Pkn2, Polh, Ppip5k2, Prr14l, Ptcd2, Ptpn4, Pus7l, Rad17, Rbm48, Rbm4b, Rchy1, Rest, Rfx7, Rgs17,
Rnasel, Rnf170, Rpap2, Rsl1, Rsph3a, Rsph3b, Sass6, Saxo6, Scai, Scyl3, Sike1, Skp2, Slc25a40, Slc35b3, Slc35e2, Slc38a9, Slf2, Slfn1, Slfn2, Slfn3, Slfn4, Slx4ip, Smarcad1, Snrnp48, Spast,
Spin4, Stam2, Tasor, Tceanc2, Tefm, Tgds, Tia1, Tmem260, Tmem68, Togaram1, Trim2, Trip11, Trmt10b, Trmt13, Trmt1l, Ttc5, Ttc9c, Usp33, Vps50, Wdr11, Wdr5b, Wdsub1, Zbtb14, Zbtb3, Zbtb37,
Zbtb41, Zfp112, Zfp14, Zfp174, Zfp182, Zfp260, Zfp273, Zfp3, Zfp30, Zfp322a, Zfp354c, Zfp397, Zfp429, Zfp445, Zfp455, Zfp456, Zfp493, Zfp518a, Zfp58, Zfp605, Zfp62, Zfp623, Zfp661, Zfp691, Zfp708,
Zfp72, Zfp85, Zfp87, Zfp872, Zfp874a, Zfp874b, Zfy1, Zfy2, Zkscan3, Zkscan4, Zkscan7, Zmym1, Zscan26
